ZNF765 (zinc finger protein 765)
Homo sapiens, ChEA3, ARCHS4 co-expression library

Content: the 300 genes whose expression follows the factor's most closely across public RNA-seq samples

Co-expressed genes (300):
FAM221A CA5A ZBTB8B ZNF556 ZNF793 MPV17L CCDC122 ZNF713 MRPS17P1 WTIP OLA1P3 MCF2L2 ZNF506 KIF6 PKD1L2 KIR3DX1 TCF23 NPFFR1 RPS6KA5 PCDHA4 ZBTB8A HTN1 TMEM212 SLC35E3 TSLIG3C
ZNF850 AP4S1 MORN3 WDPCP CYSLTR1 ASB3 TLCD2 TRIM73 ZNF891 ZNF431 CFAP69 ADAMTSL3 SHISA9 ZNF774 ZNF665 GTF2IRD2 HCAR1 CATSPERG FAM228B ACOT11 HNRNPA1P54 ORC4 OR7D2 ZNF320 ACBD7
LRRC57 GEMIN6 MTO1 ZNF26 ZNF674 TRIM72 ZNF445 NMNAT1 BCAS4 TMEM266 HERC2P5 HERC2P8 XPNPEP3 HELB ZNF716 U2AF2 C5AR2 CNKSR3 SH2D3A CLN5 CCDC125 FRK TMEM192 ZNF382 METTL21A
GANAB PPP5D1P ZNF562 TCEANC2 SLC9A4 ZNF8 SPATA6L INTU RILPL1 ATXN7L3 HINFP ODF2L ZNF383 MOGAT3 GABPB2 PSPN INO80C RPAP2 GALR1 ZNF70 CFAP92 SLC25A16 TOGARAM2 ASPA NFE2L1
MIPOL1 SZRD1 PGBD4 SPIRE2 NUGGC ZNF554 PDE4C ATP1A4 GNB1 FAM227A ZNF785 P2RX5-TAX1BP3 SDF4 SCLY MGAT4C LRRC74B F2RL3 SLC27A5 EFCAB11 KCNG4 PCDHB1 APH1A UPF1 CYB5R5 OPA3
AMD1P4 FSIP2 NUCB1 GTF2IP7 BAG6 ABHD1 OPRD1 ZBTB25 CYP27C1 PRPF19 TMEM105 NELFB KCNV1 ABCC9 ARF3 ABCA9 KCNE4 EFCAB12 OPHN1 ZNF37BP ZNF829 DLEU1 RNFT2 TMEM182 ZNF814
IZUMO2 TCAF2 CLN3 ZKSCAN3 MINK1 CA5B LHFPL5 CHMP4B DMAC2L TRAF7 AGO3 RASEF ADGRD2 KIAA1328 POU5F2 METTL2B FOXL2NB FBXO48 ISY1-RAB43 NACC1 ATP6V0A2 LINC02210 NXNL2 SEC61A1 SLFN12L
YKT6 MTFMT XKR9 MYLK3 PDZD7 RAB1B PCBD2 HDGF C2CD3 SLC14A2 PRKCSH CFAP54 ASTN2 USP5 FBXL20 ZNF670-ZNF695 PRRC2A TIGD1 CCDC169 ZNF726 PDCD6IPP2 USHBP1 MOGS USP8 LRRC36
RAB35 ZNF843 DAPK2 SPRYD4 RAB5C PTPA PXMP4 ATP9B PAAF1 ZNF99 CAPNS1 SULT1B1 RDH13 SLC36A2 ZNF519 SFXN2 FAM168B PCDHGA6 TPH2 CENPB CNR2 KCTD19 GNB2 ADAM32 SCAND2P
ZNF675 GLB1L3 RAD51D TSPAN10 FLII EIF4G1 GRINA TTC7B GADL1 CCNB3P1 TMEM68 SFT2D2 RBM22P2 ZDHHC15 CCDC30 P4HB CRYBB2P1 SMG5 AKT1 MTND4P30 REXO1L1P INPPL1 ZBTB3 DNAJC5 TAF8
SPC25 FBXO15 RPP14 ZNF101 STPG1 HTRA4 HYKK KPNA5 CEP43 TEX9 GRAMD4P3 KIAA2012 CCDC90B POLR2J3 WFDC1 GNRHR2 DRC8 EYS RPS6P20 AKR1B15 SLC26A8 ACKR2 PRKACA PTGES3L MPLKIP
LRRC59 IDO2 SLC25A45 HNRNPUL2-BSCL2 RASGRP3 TFAP4 HNRNPL PBX2 GSTO2 FGF13 PLEKHD1 HNRNPUL1 PPP1R9B GK5 PTGR2 TAOK2 ERF NEDD4 TMEM213 LDHAL6CP HDLBP ZNF844 FAM153CP ZNF626 MGAT4B
